PMC6547541-13059 2019 1713 MOESM2 ESM.xlsx-Eig DN-Unnamed 32
Homo sapiens, Enrichr library Rummagene signatures

Study: PMC6547541
Set type: gene sets mined from supplementary tables of open-access papers
Resource: https://rummagene.com/

Labelled down (163):
TNFRSF10C, MYBBP1A, SGK1, IL27RA, RIMS3, UBD, MARVELD3, SMO, PBLD, UBA7, TPST2, GYS1, TK1, PSTPIP2, NDOR1, LGALS2, MET, FZD5, SLC9A1, MCCC1, KLF4, ZBTB16, RNASE1, FMO5, HCFC1,
TRIM31, RHOD, SKA3, TCIRG1, RAB27B, LARGE1, FGFRL1, H6PD, KCNK15, PLA2G10, TNFRSF10A, SLC25A37, ESRP2, LRG1, SAV1, TST, SLC41A1, YAP1, TMC7, SLC19A1, TARBP2, E2F1, TRAF7, SHANK2, RELB,
MICALL1, GPC1, ITPKA, GSTA2, TNFRSF10D, PAQR7, NME1-NME2, JUN, GATC, OCLN, ZYX, MPST, MUC1, PRSS16, TM4SF1, OVOL1, SMAD1, MYO1C, NFKB2, KANK2, SEL1L3, TLR3, MICB, SIPA1, SRPK1,
GPT, SNX33, HOMER3, OTUD7B, OSMR, RTN4R, PYGL, GSTA3, RBPJ, ZFHX3, PPARD, TRIM45, RBM38, SLC35E1, IL15RA, ITGA6, LRRN1, LMO4, GSTA5, NRG4, SMAD6, LTF, NOL6, PLA2G1B, RAF1,
TNFRSF10B, UBE2U, RETSAT, TCEA3, ZNF704, NPAS2, SH2D4A, WDR77, LSR, HPD, TCF3, UGT1A6, GSTA1, EZH2, IL1R2, TMEM97, GNG2, SP100, TJP1, TRPM4, TP53I11, ORAI1, IRF5, NME2, PACS1,
ITGB6, OGFRL1, RNF144B, SGSH, TPBG, SMARCD2, NR5A2, PROX1, GFUS, RIPK3, MMP14, TPD52L1, MICA, KCNQ1, SLC26A9, GDF15, F2RL1, PMEL, GALM, DUSP22, MOCOS, NME2P1, MSRA, POLE4, SECTM1,
NHSL3, SEMA4G, PIP5K1B, NOSTRIN, OASL, TMPRSS2, NEDD4, LYN, NEDD4L, TRAF4, RRAD, DNMBP, IQGAP2
